Organism: Danio rerio
Source: Gene Ontology annotations
Aspect: biological process
Evidence codes: IMP mutant phenotype

Genes annotated directly (3):
- agr2 (anterior gradient 2): acts upstream of or within, IMP PMID:22514630
- ascl1a (achaete-scute family bHLH transcription factor 1a): acts upstream of or within, IMP PMID:23353550
- tsc2 (TSC complex subunit 2): acts upstream of or within, IMP PMID:20925120

Further genes annotated to more specific terms (4):
- wrn (WRN RecQ like helicase)
- arxa (aristaless related homeobox a)
- med24 (mediator complex subunit 24)
- myo1b (myosin IB)

GO term: intestinal epithelial cell differentiation
The process in which a relatively unspecialized cell acquires specialized features of a columnar/cuboidal epithelial cell of the intestine.
Identifier: GO:0060575
Parent terms: is a columnar/cuboidal epithelial cell differentiation; part of digestive tract development
Child terms with annotated genes: intestinal epithelial cell development (2); interstitial cell of Cajal differentiation (1); intestinal type I enteroendocrine cell differentiation (1); intestinal type L enteroendocrine cell differentiation (1); intestinal type N enteroendocrine cell differentiation (1)
